GOBP_RESPONSE_TO_POTASSIUM_ION
Mus musculus, MSigDB 2026.2.Mm, GO biological process

response to potassium ion

Exact source: GO:0035864

Members (20):
Mecp2 Gnrh1 Atp1a3 Dlg2 Mylk Kcnc1 Nek7 Crhbp Stk39 Atp1a2 Slc26a5 Nptx1 Sod1 Slc12a2 Abcc9 Dlg4 Kcnj10 Hnrnpa1 Kmt2a Adamts13
